metaphase chromosome alignment
Bos taurus, Gene Ontology annotations

A chromosome localization process whereby chromosomes are positioned in a specific order and orientation at the metaphase plate (spindle equator), during chromosome segregation. This alignment ensures that each daughter cell will receive the correct number of chromosomes during cell division.

Identifier: GO:0051310
Parent terms: is a chromosome localization; part of nuclear chromosome segregation
Child terms with annotated genes: mitotic metaphase chromosome alignment (47); attachment of spindle microtubules to kinetochore (23); meiotic metaphase chromosome alignment (2)
Aspect: biological process
Evidence codes: IBA biological aspect of ancestor; IEA electronic annotation; ISS sequence or structural similarity

Genes annotated directly (5):
- SPICE1 (spindle and centriole associated protein 1): involved in, IBA
- SACK1D (scaffolding CK1 anchoring protein D): involved in, ISS; IEA
- KIF2B (kinesin family member 2B): involved in, ISS
- KIF22 (kinesin family member 22): involved in, ISS
- CENPF (centromere protein F): involved in, IBA

Genes annotated directly: involved in, IEA (5):
CENPE, GEM, KIF2C, MAP1S, MEIOC

Further genes annotated to more specific terms (55):
- A0A3Q1LMR9
- A0A3Q1M588
- A0ACM8Q8X2
- ABRAXAS1 (abraxas 1, BRCA1 A complex subunit)
- ABRAXAS2 (abraxas 2, BRISC complex subunit)
- ANKRD53 (ankyrin repeat domain 53)
- AURKB (aurora kinase B)
- CCNB1 (cyclin B1)
- CDT1 (chromatin licensing and DNA replication factor 1)
- CENPA (centromere protein A)
- CEP57 (centrosomal protein 57)
- CHAMP1 (chromosome alignment maintaining phosphoprotein 1)
- CHMP1B (charged multivesicular body protein 1B)
- CHMP3 (charged multivesicular body protein 3)
- CHMP4A (charged multivesicular body protein 4A)
- CHMP4C (charged multivesicular body protein 4C)
- CHMP5 (charged multivesicular body protein 5)
- CHMP6 (charged multivesicular body protein 6)
- CUL3 (cullin 3)
- EML3 (EMAP like 3)
- EML4 (EMAP like 4)
- H3-3A (H3.3 histone A)
- H3-3D (H3.3 histone D)
- H3-4 (H3.4 histone, cluster member)
- H3-5 (H3 histone, family 3C)
- KIF14 (kinesin family member 14)
- KIF18A (kinesin family member 18A)
- KIFC1 (kinesin family member C1)
- KNL1 (kinetochore scaffold 1)
- KPNB1 (karyopherin subunit beta 1)
- LOC132345077 (G2/mitotic-specific cyclin-B1-like)
- LOC613345 (H3 histone, family 3A-like)
- LOC781224 (H3 histone, family 3A-like)
- MAPRE1 (microtubule associated protein RP/EB family member 1)
- MIS12 (MIS12 kinetochore complex component)
- NDC80 (NDC80 kinetochore complex component)
- NUDC (nuclear distribution C, dynein complex regulator)
- NUP62 (nucleoporin 62)
- PSRC1 (proline and serine rich coiled-coil 1)
- RAB24 (RAB24, member RAS oncogene family)
- RB1 (RB transcriptional corepressor 1)
- RRS1 (ribosome biogenesis regulator 1 homolog)
- SEH1L (SEH1 like nucleoporin)
- SKA1 (spindle and kinetochore associated complex subunit 1)
- SKA2 (spindle and kinetochore associated complex subunit 2)
- SKA3 (spindle and kinetochore associated complex subunit 3)
- SPC24 (SPC24 component of NDC80 kinetochore complex)
- SPC25 (SPC25 component of NDC80 kinetochore complex)
- SPDL1 (spindle apparatus coiled-coil protein 1)
- TEX14 (testis expressed 14, intercellular bridge forming factor)
- TTK (TTK protein kinase)
- VPS4A (vacuolar protein sorting 4 homolog A)
- VPS4B (vacuolar protein sorting 4 homolog B)
- ZW10 (zw10 kinetochore protein)
- ZWINT (ZW10 interacting kinetochore protein)
